Organism: Rattus norvegicus
Source: Rat Genome Database disease ontology annotations
Evidence codes: IEP expression pattern; IMP mutant phenotype; ISO sequence orthology

Genes annotated directly (35):
- Abcc8 (ATP binding cassette subfamily C member 8): treatment, IMP PMID:26010685
- Akap9 (A-kinase anchoring protein 9): ISO from ClinVar PMID:25741868
- Akt1 (AKT serine/threonine kinase 1): ISO PMID:20363892
- Alpk3 (alpha-kinase 3): ISO from ClinVar PMID:25741868
- Ank2 (ankyrin 2): ISO from ClinVar PMID:25741868
- Atg7 (autophagy related 7): ameliorates, IMP PMID:26071643
- Cacna2d1 (calcium voltage-gated channel auxiliary subunit alpha2delta 1): ISO from ClinVar PMID:21383000
- Cacnb2 (calcium voltage-gated channel auxiliary subunit beta 2): ISO from ClinVar; ISO from ClinVar PMID:17576681
- Ccl5 (C-C motif chemokine ligand 5): IEP PMID:19756023
- Dsc2 (desmocollin 2): ISO from ClinVar PMID:18678517
- Dsg2 (desmoglein 2): ISO from ClinVar PMID:23861362
- Dsp (desmoplakin): ISO from ClinVar PMID:25741868
- Dynll1 (dynein light chain LC8-type 1): IEP PMID:9522364
- Ep300 (EP300 lysine acetyltransferase): ISO PMID:19577077
- Ephx2 (epoxide hydrolase 2): ISO PMID:17728042
- Gas5: IEP PMID:30824348 | ameliorates, IMP PMID:30824348
- Ifng (interferon gamma): ISO from CTD PMID:9806674
- Il18 (interleukin 18): IEP PMID:18679114
- Ins2 (insulin 2): ISO from CTD PMID:17449947
- Itpr1 (inositol 1,4,5-trisphosphate receptor, type 1): IEP PMID:21859719
- Kcnj2 (potassium inwardly-rectifying channel, subfamily J, member 2): ISO from ClinVar PMID:12148092
- Kcnn2 (potassium calcium-activated channel subfamily N member 2): ISO from CTD PMID:32909839
- Mir23a (microRNA 23a): IEP PMID:30824348
- Mybpc3 (myosin binding protein C3): ISO from ClinVar PMID:22958901
- Nebl (nebulette): ISO from ClinVar PMID:25741868
- Prkag2 (protein kinase AMP-activated non-catalytic subunit gamma 2): ISO from ClinVar PMID:24033266
- Ryr1 (ryanodine receptor 1): ISO from ClinVar PMID:25741868
- Ryr2 (ryanodine receptor 2): ISO from ClinVar
- Scn5a (sodium voltage-gated channel alpha subunit 5): ISO from ClinVar PMID:12354768
- Slmap (sarcolemma associated protein): ISO from ClinVar
- Sod1 (superoxide dismutase 1): ISO PMID:15843790
- Spop (speckle type BTB/POZ protein): ISO from ClinVar PMID:25741868
- Tbck (TBC1 domain containing kinase): ISO from ClinVar PMID:25741868
- Tnf (tumor necrosis factor): IEP PMID:18679114; ISO from CTD PMID:9806674
- Trpm4 (transient receptor potential cation channel, subfamily M, member 4): ISO from ClinVar PMID:28492532 | treatment, IEP PMID:26010685

Further genes annotated to more specific terms (28):
- Gpd1l (glycerol-3-phosphate dehydrogenase 1 like)
- Ppa2 (inorganic pyrophosphatase 2)
- Lmna (lamin A/C)
- Ttn (titin)
- Il6 (interleukin 6)
- Myom2 (myomesin 2)
- Myh7 (myosin heavy chain 7)
- Pkp2 (plakophilin 2)
- Itgb3 (integrin subunit beta 3)
- Scn10a (sodium voltage-gated channel alpha subunit 10)
- Rbm20 (RNA binding motif protein 20)
- Myl2 (myosin light chain 2)
- Acsl3 (acyl-CoA synthetase long-chain family member 3)
- Tnni3
- Apob (apolipoprotein B)
- Adra2b (adrenoceptor alpha 2B)
- Kng2 (kininogen 2)
- Kcnh2 (potassium voltage-gated channel subfamily H member 2)
- Tmem43 (transmembrane protein 43)
- Gja1 (gap junction protein, alpha 1)
- Sp4 (Sp4 transcription factor)
- Hcn4 (hyperpolarization activated cyclic nucleotide-gated potassium channel 4)
- Kng1 (kininogen 1)
- Jup (junction plakoglobin)
- Cacna1c (calcium voltage-gated channel subunit alpha1 C)
- Tnnt2
- Myh6 (myosin heavy chain 6)
- Slc25a4 (solute carrier family 25 member 4)

Disease: cardiac arrest
A congestive heart failure characterized by a sudden stop in effective blood circulation due to the failure of the heart to contract effectively or at all.
Identifier: DOID:0060319
Synonyms: Asystole; asystoles; Cardiopulmonary Arrest; circulatory arrest; heart arrest
Parent terms: is a congestive heart failure
Child terms with annotated genes: Sudden Cardiac Death (35)
